microRNA set: GM2A
Species: Homo sapiens
Database: miEAA, miRTarBase mature

microRNAs (45):
hsa-miR-1224-3p hsa-miR-1277-5p hsa-miR-129-5p hsa-miR-1294 hsa-miR-1306-5p hsa-miR-1825 hsa-miR-199a-5p hsa-miR-199b-5p hsa-miR-205-5p hsa-miR-25-3p hsa-miR-25-5p hsa-miR-32-5p hsa-miR-33a-5p hsa-miR-33b-5p hsa-miR-363-3p hsa-miR-367-3p hsa-miR-3680-3p hsa-miR-377-5p hsa-miR-3925-3p hsa-miR-450b-5p hsa-miR-455-3p hsa-miR-4635 hsa-miR-4695-5p hsa-miR-483-3p hsa-miR-500a-3p
hsa-miR-507 hsa-miR-508-5p hsa-miR-5186 hsa-miR-557 hsa-miR-578 hsa-miR-6086 hsa-miR-6134 hsa-miR-6499-3p hsa-miR-6512-3p hsa-miR-6516-5p hsa-miR-658 hsa-miR-665 hsa-miR-6720-5p hsa-miR-6840-3p hsa-miR-6849-3p hsa-miR-766-3p hsa-miR-7854-3p hsa-miR-889-3p hsa-miR-92a-3p hsa-miR-92b-3p
